Organism: Homo sapiens
Source: DSigDB
Evidence: text mining of abstracts

Genes named with it (24):
- ABCA1 (ATP binding cassette subfamily A member 1): PMID 24958825, 22987942, 24463458, 24265153, 23408545, 21802280
- ABCG2 (ATP binding cassette subfamily G member 2 (JR blood group)): PMID 23020847, 23020847, 23153455, 22454535, 23249624
- AURKB (aurora kinase B): PMID 23027900, 24517243, 24108405, 22571654, 23533272, 23094782
- BCL2 (BCL2 apoptosis regulator): PMID 21505227, 23647573, 23226618, 23226618, 24983357, 24983357
- CDT1 (chromatin licensing and DNA replication factor 1): PMID 24875464, 24875464, 23020847, 23020847, 23153455, 23153455
- COG3 (component of oligomeric golgi complex 3): PMID 23060265, 21606968, 22264784, 23498982, 23323148, 23810304
- DDR2 (discoidin domain receptor tyrosine kinase 2): PMID 22730329, 22730329, 22571654, 22571654, 23892906, 24760959
- EGFR (epidermal growth factor receptor): PMID 23900694, 23551370, 23074264, 24755613, 24523613, 23463215
- EPHB2 (EPH receptor B2): PMID 22113612, 24946815, 24128410, 23942809, 22730329, 23658559
- ETFB (electron transfer flavoprotein subunit beta): PMID 22173438, 24216282, 23102192, 23795356, 22554099
- HRAS (HRas proto-oncogene, GTPase): PMID 23457002, 24755613, 24523613, 24121492, 23603816, 22256804
- ICOS (inducible T cell costimulator): PMID 22652330, 23249108, 22091682, 22493370, 23102192, 23898270
- IL2 (interleukin 2): PMID 21788973, 23244384, 22804456, 22804456, 24490602, 24432031
- KIT (KIT proto-oncogene, receptor tyrosine kinase): PMID 22987942, 22811327, 23102192, 22350184, 22500535, 24133630
- MAP3K1 (mitogen-activated protein kinase kinase kinase 1): PMID 23647573, 22395615, 23569304, 24448821, 21803746, 23603816
- MAPK3 (mitogen-activated protein kinase 3): PMID 23647573, 23569304, 23076151, 24121492, 23490205, 23603816
- MRPL23 (mitochondrial ribosomal protein L23): PMID 24365500, 23795355, 23533766, 24660121, 22850568, 23306915
- NRAS (NRAS proto-oncogene, GTPase): PMID 22962325, 22194965, 21609436, 23569304, 22945644, 23658559
- PTEN (phosphatase and tensin homolog): PMID 23569304, 24133630, 23039341, 24504448, 23102194, 22241959
- RAF1 (Raf-1 proto-oncogene, serine/threonine kinase): PMID 22395615, 22945644, 24559688, 23076151, 23102194, 22448344
- SGSM3 (small G protein signaling modulator 3): PMID 23504304, 23046024, 23890088, 22559022, 23306915, 23102194
- TP53 (tumor protein p53): PMID 23856246, 24857137, 24980819, 23812671, 22067401
- TSC1 (TSC complex subunit 1): PMID 22959022, 21505227, 24248543, 23288408, 24840574, 24398473
- ZHX2 (zinc fingers and homeoboxes 2): PMID 22340588, 24097822, 22113612, 22442059, 23489023, 24265153

Compound: Vemurafenib
